Organism: Rattus norvegicus
Source: Gene Ontology annotations
Aspect: biological process
Further genes annotated only to more specific terms: 314
Evidence codes: IBA biological aspect of ancestor; IDA direct assay; IEA electronic annotation; IMP mutant phenotype; ISO sequence orthology; ISS sequence or structural similarity; TAS traceable author statement

Genes annotated directly (19):
- Tek (TEK receptor tyrosine kinase): involved in, IEA; ISO
- Dok4 (docking protein 4): acts upstream of or within, ISO | involved in, IBA
- Erbb2 (erb-b2 receptor tyrosine kinase 2): involved in, IEA; ISO
- Clnk (cytokine-dependent hematopoietic cell linker): acts upstream of or within, ISO | involved in, ISO
- Angptl1 (angiopoietin-like 1): acts upstream of or within, ISO | involved in, IBA
- Ahi1 (Abelson helper integration site 1): involved in, ISS; ISO
- Lyn (LYN proto-oncogene, Src family tyrosine kinase): involved in, IBA; IEA; ISO
- Alkal1 (ALK and LTK ligand 1): involved in, IEA; ISO
- Erbb3 (erb-b2 receptor tyrosine kinase 3): involved in, TAS PMID:9030624; IEA; ISO
- Erbb4 (erb-b2 receptor tyrosine kinase 4): involved in, TAS PMID:12574420; IEA; ISS; ISO
- Gdnf (glial cell derived neurotrophic factor): involved in, IMP PMID:10545102
- Ephb2 (Eph receptor B2): acts upstream of or within, ISO | involved in, IEA
- Ret (ret proto-oncogene): acts upstream of or within, ISO | involved in, IBA
- Ddr2 (discoidin domain receptor tyrosine kinase 2): acts upstream of or within, ISO | involved in, IEA; IBA
- Ntf3 (neurotrophin 3): involved in, IBA; ISO
- Bcar1 (BCAR1 scaffold protein, Cas family member): involved in, IBA; IEA
- Gfra1 (GDNF family receptor alpha 1): involved in, IDA PMID:10545102
- Csf1r (colony stimulating factor 1 receptor): involved in, IEA; ISS; IBA; ISO
- Stap1 (signal transducing adaptor family member 1): acts upstream of or within, ISO | involved in, ISO

Genes annotated directly: involved in, IEA (26):
- Tradd (TNFRSF1A-associated via death domain)
- Epha10 (EPH receptor A10)
- Flt4 (Fms related receptor tyrosine kinase 4)
- Pag1 (phosphoprotein membrane anchor with glycosphingolipid microdomains 1)
- Sh2b1 (SH2B adaptor protein 1)
- Mst1r (macrophage stimulating 1 receptor)
- Ror2 (receptor tyrosine kinase-like orphan receptor 2)
- Ephb4 (EPH receptor B4)
- Ephb3 (Eph receptor B3)
- Epha3 (Eph receptor A3)
- Igf1r (insulin-like growth factor 1 receptor)
- Insrr (insulin receptor-related receptor)
- Ror1 (receptor tyrosine kinase-like orphan receptor 1)
- Epha4 (Eph receptor A4)
- Gab2 (GRB2-associated binding protein 2)
- Ephb6 (Eph receptor B6)
- Epha5 (EPH receptor A5)
- Epha7 (Eph receptor A7)
- Ptk2b (protein tyrosine kinase 2 beta)
- Kit (KIT proto-oncogene receptor tyrosine kinase)
- Gfra3 (GDNF family receptor alpha 3)
- Epha6 (Eph receptor A6)
- Ephb1 (Eph receptor B1)
- Egfr (epidermal growth factor receptor)
- Insr (insulin receptor)
- Flt1 (Fms related receptor tyrosine kinase 1)

Genes annotated directly: involved in, IEA; IBA; ISO (4):
- Ltk (leukocyte receptor tyrosine kinase)
- Ntrk3 (neurotrophic receptor tyrosine kinase 3)
- Epha1 (Eph receptor A1)
- Alk (ALK receptor tyrosine kinase)

Genes annotated directly: involved in, IBA (25):
Bdnf, Blk, Blnk, Cass4, Epha8, Fgr, Frk, Fyn, Hck, Lck, Lcp2, Mertk, Musk, Ngf, Ntf4, Ptk6, Ros1, Samd10, Sh2d6, Shc2, Shc3, Shc4, Srms, Tyro3, Yes1

Genes annotated directly: involved in, IEA; IBA (9):
- Ddr1 (discoidin domain receptor tyrosine kinase 1)
- Epha2 (Eph receptor A2)
- Flt3 (Fms related receptor tyrosine kinase 3)
- Kdr (kinase insert domain receptor)
- Met (MET proto-oncogene, receptor tyrosine kinase)
- Ntrk1 (neurotrophic receptor tyrosine kinase 1)
- Ntrk2 (neurotrophic receptor tyrosine kinase 2)
- Pdgfra (platelet derived growth factor receptor alpha)
- Pdgfrb (platelet derived growth factor receptor beta)

Genes annotated directly: acts upstream of or within, ISO (7):
Angpt1, Dok1, Dok2, Dok5, Frs2, Gfra2, Nrtn

Genes annotated directly: involved in, ISO (4):
Alkal2, Csf1, Nrg1, Ptprt

GO term: cell surface receptor protein tyrosine kinase signaling pathway
The series of molecular signals initiated by an extracellular ligand binding to a receptor on the surface of the target cell where the receptor possesses tyrosine kinase activity, and ending with the regulation of a downstream cellular process, e.g. transcription.
Identifier: GO:0007169
Synonyms: transmembrane receptor protein tyrosine kinase signalling pathway
Parent terms: is a enzyme-linked receptor protein signaling pathway
Child terms with annotated genes: insulin receptor signaling pathway (77); fibroblast growth factor receptor signaling pathway (49); brain-derived neurotrophic factor receptor signaling pathway (8); glial cell-derived neurotrophic factor receptor signaling pathway (13); collagen-activated tyrosine kinase receptor signaling pathway (12); vascular endothelial growth factor signaling pathway (23); Kit signaling pathway (3); ERBB signaling pathway (72); platelet-derived growth factor receptor signaling pathway (43); insulin-like growth factor receptor signaling pathway (32); vascular endothelial growth factor receptor signaling pathway (25); neurotrophin TRK receptor signaling pathway (15); hepatocyte growth factor receptor signaling pathway (10); ephrin receptor signaling pathway (43); Tie signaling pathway (5); growth hormone receptor signaling pathway (17)
